Organism: Mus musculus
Source: Gene Ontology annotations
Aspect: biological process
Evidence codes: IDA direct assay; IGI genetic interaction; IMP mutant phenotype

Genes annotated directly (4):
- Ascl2 (achaete-scute family bHLH transcription factor 2): involved in, IMP PMID:24463518
- Il4ra (interleukin 4 receptor, alpha): acts upstream of or within, IGI with Hlx (negatively regulates T-helper 1 cell differentiation) PMID:16424184
- Jak3 (Janus kinase 3): involved in, IMP PMID:16020505
- Tnfsf4 (tumor necrosis factor (ligand) superfamily, member 4): involved in, IDA PMID:9670042

GO term: negative regulation of T-helper 1 cell differentiation
Any process that stops, prevents, or reduces the frequency, rate or extent of T-helper 1 cell differentiation.
Identifier: GO:0045626
Synonyms: down regulation of T-helper 1 cell differentiation; down-regulation of T-helper 1 cell differentiation; downregulation of T-helper 1 cell differentiation
Parent terms: is a negative regulation of immune effector process; is a negative regulation of T-helper 1 type immune response; is a negative regulation of T-helper cell differentiation; is a regulation of T-helper 1 cell differentiation
Regulates: negatively regulates T-helper 1 cell differentiation
